Relations of Homo sapiens CCT8 in curated interaction databases, through Pathway Commons

CCT8 interacts with AAR2 (BioGRID) [PMID 28515276]; ACE2 (BioGRID) [PMID 36057605, 36584595]; ACLY (BioGRID) [PMID 35831314]; ACTB (IntAct/BioGRID) [PMID 26496610, 35271311, 35831314]; ACTBL2 (IntAct/BioGRID) [PMID 28514442, 33961781]; ACTC1 (BioGRID) [PMID 30890647]; ACTG1 (BioGRID) [PMID 35271311]; ACTR1A (BioGRID) [PMID 34079125]; ACTR2 (IntAct/BioGRID) [PMID 26496610, 34079125]; ACTR3 (BioGRID) [PMID 34079125]; ACTR3B (IntAct/BioGRID) [PMID 28514442]; ADSS2 (BioGRID) [PMID 27684187]; AGBL4 (BioGRID) [PMID 33961781]; AGR2 (BioGRID) [PMID 30575818]; AHCY (IntAct/BioGRID) [PMID 28877994, 35831314]; AHSA1 (BioGRID) [PMID 26693507]; AIFM1 (BioGRID) [PMID 35831314]; AIMP1 (BioGRID) [PMID 35831314]; AIMP2 (BioGRID) [PMID 35546148]; AKT1 (IntAct/BioGRID) [PMID 31980649]; ALKBH3 (BioGRID) [PMID 25944111]; ALKBH8 (IntAct) [PMID 20308323]; AMBRA1 (BioGRID) [PMID 25499913]; ANG (IntAct) [PMID 28777577]; ANKRD55 (BioGRID) [PMID 31620119].
CCT8 interacts with ANLN (BioGRID) [PMID 31586073]; APOBEC3B (BioGRID) [PMID 34004371]; APP (BioGRID) [PMID 21832049]; ARAF (IntAct/BioGRID) [PMID 31980649]; ARFRP1 (BioGRID) [PMID 35844135]; ARHGAP24 (BioGRID) [PMID 36168627]; ARL11 (BioGRID) [PMID 35844135]; ARL14 (BioGRID) [PMID 35844135]; ARL16 (BioGRID) [PMID 35844135]; ARL4C (BioGRID) [PMID 35844135]; ARL5A (BioGRID) [PMID 35844135]; ARL5B (BioGRID) [PMID 35844135]; ARL6 (BioGRID) [PMID 35844135]; ARMC6 (IntAct/BioGRID) [PMID 26496610]; ASB13 (BioGRID) [PMID 24337577]; ASXL1 (BioGRID) [PMID 32683582, 36180891]; ASXL2 (BioGRID) [PMID 36180891]; ASXL3 (BioGRID) [PMID 36180891]; ATF1 (BioGRID) [PMID 25192599]; ATG16L1 (BioGRID) [PMID 30196744]; ATP1A1 (BioGRID) [PMID 26344197]; ATP6V1B2 (BioGRID) [PMID 22939629]; ATXN3 (BioGRID) [PMID 30455355]; AURKB (BioGRID) [PMID 31586073]; B9D1 (IntAct/BioGRID) [PMID 26638075].
CCT8 interacts with BAG1 (BioGRID) [PMID 34428256]; BAG5 (BioGRID) [PMID 32850835]; BAG6 (IntAct) [PMID 32814053]; BAP1 (BioGRID) [PMID 35446349]; BBS12 (IntAct/DIP) [PMID 20080638]; BBS7 (DIP) [PMID 20080638]; BIRC3 (BioGRID) [PMID 30948266]; BLK (IntAct/BioGRID) [PMID 32707033]; BMI1 (IntAct/BioGRID) [PMID 34316702]; BMX (IntAct/BioGRID) [PMID 31980649]; BRCA1 (BioGRID) [PMID 26831064]; BRD4 (BioGRID) [PMID 32416067]; BRD7 (BioGRID) [PMID 30940648]; BRME1 (IntAct) [PMID 32814053]; BTRC (BioGRID) [PMID 36199071]; BUB3 (IntAct/BioGRID) [PMID 28514442, 33961781]; BYSL (BioGRID) [PMID 35271311]; CAD (BioGRID) [PMID 26344197]; CAMKMT (BioGRID) [PMID 23349634]; CAPZA1 (BioGRID) [PMID 35831314]; CAPZB (BioGRID) [PMID 35271311, 35831314]; CARM1 (BioGRID) [PMID 35831314]; CBL (BioGRID) [PMID 19380743]; CCDC8 (BioGRID) [PMID 24711643]; CCNC (IntAct) [PMID 19047373].
CCT8 interacts with CCND1 (BioGRID) [PMID 21654808]; CCNF (BioGRID) [PMID 33729478, 36114006]; CCT2 (IntAct/DIP/BioGRID) [PMID 19047373, 20080638, 22863883, 22939629, 24981860, 26344197 and 3 more]; CCT3 (IntAct/DIP/BioGRID) [PMID 19047373, 20080638, 22939629, 24981860, 26344197, 28514442 and 3 more]; CCT4 (IntAct/DIP/BioGRID) [PMID 19047373, 20080638, 22939629, 24981860, 26344197, 35271311 and 1 more]; CCT5 (IntAct/DIP/BioGRID) [PMID 19047373, 20080638, 22863883, 22939629, 24981860, 26344197 and 2 more]; CCT6A (IntAct/BioGRID) [PMID 19047373, 22863883, 22939629, 24981860, 26344197, 30021884 and 3 more]; CCT6B (BioGRID) [PMID 26344197]; CCT7 (IntAct/BioGRID) [PMID 19047373, 22863883, 22939629, 24981860, 26344197, 33961781 and 2 more]; CDC20 (BioGRID) [PMID 23443559, 25306918, 26811472]; CDC34 (BioGRID) [PMID 29564676]; CDC5L (IntAct/BioGRID) [PMID 20467437]; CDC73 (BioGRID) [PMID 27462432]; CDH1 (BioGRID) [PMID 25468996]; CDHR3 (IntAct) [PMID 32814053]; CDK18 (IntAct/BioGRID) [PMID 32707033]; CDK19 (IntAct) [PMID 19047373]; CDK2 (BioGRID) [PMID 21319273]; CDK5 (IntAct/BioGRID) [PMID 23455922, 25852190, 32707033]; CDK8 (IntAct) [PMID 19047373]; CDK9 (BioGRID) [PMID 17643375, 20305087]; CERCAM (BioGRID) [PMID 33961781]; CFTR (IntAct/BioGRID) [PMID 26618866, 29924966, 36012204]; CIAO1 (IntAct/BioGRID) [PMID 24981860]; CIC (BioGRID) [PMID 29844126].
CCT8 interacts with CIT (BioGRID) [PMID 31586073]; COLGALT1 (BioGRID) [PMID 35831314]; COP1 (BioGRID) [PMID 16497536]; COPE (BioGRID) [PMID 27684187]; COPS5 (IntAct/BioGRID) [PMID 21145461]; CRBN (BioGRID) [PMID 26990986]; CRY1 (BioGRID) [PMID 25756610]; CRY2 (BioGRID) [PMID 25756610]; CSDE1 (BioGRID) [PMID 35831314]; CSNK2A1 (BioGRID) [PMID 35271311]; CTNNA1 (BioGRID) [PMID 35831314]; CTTN (IntAct) [PMID 28877994]; CTTNBP2 (IntAct/BioGRID) [PMID 18782753]; CUL1 (IntAct/BioGRID) [PMID 21145461]; CUL2 (BioGRID) [PMID 35831314]; CUL3 (IntAct/BioGRID) [PMID 21145461, 35563538]; CUL7 (BioGRID) [PMID 24711643]; CYLD (BioGRID) [PMID 27591049]; DAZ2 (BioGRID) [PMID 33961781]; DCAF15 (BioGRID) [PMID 31452512]; DCAF4 (BioGRID) [PMID 37689310]; DCAF4L1 (BioGRID) [PMID 33961781]; DCAF4L2 (BioGRID) [PMID 27158335]; DCAF5 (BioGRID) [PMID 33961781]; DCAF7 (IntAct/BioGRID) [PMID 25342745, 27705803, 33961781, 35016035].
CCT8 interacts with DDB2 (IntAct/BioGRID) [PMID 26496610]; DDI2 (BioGRID) [PMID 27114451]; DDRGK1 (BioGRID) [PMID 32807901]; DDX39B (BioGRID) [PMID 35973989]; DDX5 (BioGRID) [PMID 35831314]; DLD (IntAct/BioGRID) [PMID 29128334]; DNAAF10 (BioGRID) [PMID 28561026]; DNAI2 (BioGRID) [PMID 33961781]; DNAJB11 (BioGRID) [PMID 35831314]; DNM1L (IntAct/BioGRID) [PMID 29128334]; DOCK5 (IntAct) [PMID 19156129]; DPYSL2 (BioGRID) [PMID 35831314]; DUSP19 (BioGRID) [PMID 28675297]; DUSP21 (BioGRID) [PMID 28675297]; DUSP6 (IntAct/BioGRID) [PMID 31980649]; DUX4 (BioGRID) [PMID 26816005]; DYNC1I1 (BioGRID) [PMID 28718761]; DYNC1I2 (BioGRID) [PMID 28718761, 34079125]; EEF1AKMT3 (BioGRID) [PMID 23349634]; EFTUD2 (BioGRID) [PMID 28515276]; EGLN3 (BioGRID) [PMID 26972000]; EHD2 (BioGRID) [PMID 26344197]; EIF4B (BioGRID) [PMID 35831314]; EIF6 (BioGRID) [PMID 34079125]; ELOC (BioGRID) [PMID 35831314].
CCT8 interacts with EPOP (IntAct/BioGRID) [PMID 27705803]; EPRS1 (BioGRID) [PMID 35831314]; ERCC8 (BioGRID) [PMID 29531219, 34581821]; ESR1 (IntAct/BioGRID) [PMID 31527615]; ESR2 (BioGRID) [PMID 29509190]; ETFBKMT (BioGRID) [PMID 23349634]; EZH2 (BioGRID) [PMID 36517590]; FAF1 (BioGRID) [PMID 28443643]; FAM86B2 (BioGRID) [PMID 23349634]; FASN (BioGRID) [PMID 35831314]; FAXC (BioGRID) [PMID 26344197]; FBXO25 (BioGRID) [PMID 20473970]; FBXO42 (BioGRID) [PMID 36129980]; FBXO43 (BioGRID) [PMID 34645483]; FBXO6 (BioGRID) [PMID 22268729]; FBXW11 (BioGRID) [PMID 25515538]; FBXW4 (IntAct/BioGRID) [PMID 23658844, 26186194, 28514442, 33961781]; FBXW9 (BioGRID) [PMID 33961781]; FGD5 (BioGRID) [PMID 33762435]; FGFR1OP2 (IntAct/BioGRID) [PMID 26496610]; FGR (IntAct/BioGRID) [PMID 31980649]; FLCN (BioGRID) [PMID 27353360]; FLNA (BioGRID) [PMID 35831314]; FLNB (BioGRID) [PMID 35831314]; FLNC (BioGRID) [PMID 35831314].
CCT8 interacts with FN1 (BioGRID) [PMID 19738201]; FNDC3A (BioGRID) [PMID 32963011]; FOLR1 (BioGRID) [PMID 34185411]; FOXO1 (BioGRID) [PMID 36964488]; FUS (BioGRID) [PMID 25192599]; FYN (IntAct/BioGRID) [PMID 32707033]; FZR1 (BioGRID) [PMID 33306668]; GABARAPL1 (IntAct) [PMID 20562859]; GAN (BioGRID) [PMID 26460568]; GARS1 (BioGRID) [PMID 35831314]; GBA1 (IntAct/BioGRID) [PMID 26496610]; GBF1 (BioGRID) [PMID 31519766]; GCN1 (IntAct) [PMID 19047373]; GET4 (BioGRID) [PMID 35831314]; GFPT1 (BioGRID) [PMID 26344197]; GFPT2 (BioGRID) [PMID 26344197]; GNB1 (IntAct/BioGRID) [PMID 26496610]; GNB2 (BioGRID) [PMID 33961781, 37689310]; GPN1 (BioGRID) [PMID 17643375]; GRB2 (BioGRID) [PMID 19380743]; GRWD1 (BioGRID) [PMID 29991511]; GSK3B (BioGRID) [PMID 30711629]; GSPT1 (BioGRID) [PMID 35831314]; HAPSTR1 (BioGRID) [PMID 35776542]; HCFC2 (BioGRID) [PMID 33961781].
CCT8 interacts with HDAC1 (IntAct/BioGRID) [PMID 20585571, 26496610, 31980649, 34709266, 35271311]; HDAC3 (IntAct/BioGRID) [PMID 23752268]; HDAC5 (BioGRID) [PMID 21081666]; HDAC6 (BioGRID) [PMID 35676659]; HDLBP (BioGRID) [PMID 36244648]; HECTD1 (BioGRID) [PMID 33711283]; HEXIM1 (BioGRID) [PMID 29845934]; HEY1 (BioGRID) [PMID 27129302]; HIF1AN (BioGRID) [PMID 26972000]; HMGN5 (BioGRID) [PMID 35271311]; HNF4A (BIND) [PMID 14988562]; HSD17B10 (IntAct/BioGRID) [PMID 29128334]; HSPA1A (BioGRID) [PMID 35831314]; HSPA1B (BioGRID) [PMID 35831314]; HSPA5 (BioGRID) [PMID 36042349]; HSPA7 (BioGRID) [PMID 35831314]; HSPA8 (BioGRID) [PMID 32687490]; HSPA9 (BioGRID) [PMID 35831314]; HSPD1 (BioGRID) [PMID 35831314]; HTT (IntAct) [PMID 17500595, 32814053]; HUWE1 (BioGRID) [PMID 25147182]; IARS1 (BioGRID) [PMID 35831314]; IDH3A (BioGRID) [PMID 26344197]; IFI16 (BioGRID) [PMID 31665637]; IGBP1 (IntAct/BioGRID) [PMID 16085932, 26496610].
CCT8 interacts with IGF2BP3 (BioGRID) [PMID 35031058]; IKBKE (IntAct/BioGRID) [PMID 25852190]; ILK (IntAct/BioGRID) [PMID 23455922, 25852190, 26496610, 32707033]; IMPDH2 (BioGRID) [PMID 35831314]; IPO5 (BioGRID) [PMID 35831314]; IRAK1 (IntAct/BioGRID) [PMID 25852190]; IRF7 (IntAct/BioGRID) [PMID 30833792]; ISG15 (BioGRID) [PMID 33024031]; ITFG1 (BioGRID) [PMID 25437307]; ITGA4 (BioGRID) [PMID 22623428]; JAK3 (IntAct/BioGRID) [PMID 25852190, 26496610]; JMJD4 (IntAct/BioGRID) [PMID 24981860]; JMJD7 (IntAct/BioGRID) [PMID 24981860]; JUN (IntAct) [PMID 25609649]; KARS1 (BioGRID) [PMID 22939629, 35831314]; KAT6A (BioGRID) [PMID 36180891]; KCTD9 (BioGRID) [PMID 36055981]; KDM1A (BioGRID) [PMID 34709266]; KDM4B (IntAct/BioGRID) [PMID 24981860, 28514442]; KIF14 (BioGRID) [PMID 31586073]; KIF21A (IntAct/BioGRID) [PMID 26496610]; KIF5B (BioGRID) [PMID 35831314]; KLC1 (BioGRID) [PMID 35831314]; KLHDC8A (IntAct/BioGRID) [PMID 28514442, 33961781]; KLHL33 (IntAct/BioGRID) [PMID 28514442, 33961781].
CCT8 interacts with KPNA4 (BioGRID) [PMID 26344197]; L1TD1 (IntAct) [PMID 25702638]; L3MBTL2 (IntAct/BioGRID) [PMID 27705803]; LARP7 (BioGRID) [PMID 29845934]; LARS1 (BioGRID) [PMID 27684187, 35831314]; LCK (IntAct/BioGRID) [PMID 31980649]; LGALS3BP (BioGRID) [PMID 23443559]; LGALS9 (BioGRID) [PMID 31995728]; LOXL2 (BioGRID) [PMID 31409639]; LRRK1 (IntAct/BioGRID) [PMID 32707033]; LRRK2 (IntAct/BioGRID) [PMID 31046837]; MAGEA3 (BioGRID) [PMID 31267705]; MAGEB6 (IntAct) [PMID 32814053]; MAP1B (BioGRID) [PMID 35777956]; MAP1LC3A (IntAct) [PMID 20562859]; MAP2K5 (IntAct/BioGRID) [PMID 31980649]; MAP3K1 (IntAct) [PMID 14743216]; MAP3K3 (IntAct/BioGRID) [PMID 14743216, 32707033]; MAP4 (BioGRID) [PMID 35831314]; MAP4K1 (IntAct/BioGRID) [PMID 32707033]; MAPK13 (IntAct) [PMID 19135240]; MAPK4 (IntAct/BioGRID) [PMID 32707033]; MAPK6 (IntAct/BioGRID) [PMID 26972000]; MAPK8 (IntAct/BioGRID) [PMID 25852190]; MAPT (IntAct) [PMID 35063084].
CCT8 interacts with MARS1 (BioGRID) [PMID 35831314]; MAT2A (BioGRID) [PMID 35831314]; MAX (BIND) [PMID 12808131]; MCM2 (BioGRID) [PMID 25963833]; MCMBP (BioGRID) [PMID 35831314]; MED12 (IntAct) [PMID 19047373]; MED13 (IntAct) [PMID 19047373]; MED14 (IntAct) [PMID 19047373]; MED24 (IntAct) [PMID 19047373]; MEPCE (BioGRID) [PMID 17643375, 29845934]; MESD (BioGRID) [PMID 26344197]; METTL14 (IntAct/BioGRID) [PMID 29507755]; METTL18 (BioGRID) [PMID 23349634]; METTL3 (IntAct/BioGRID) [PMID 29507755]; MINDY4 (BioGRID) [PMID 29795372]; MKKS (IntAct/DIP) [PMID 20080638]; MLST8 (BioGRID) [PMID 33961781]; MOB3C (BioGRID) [PMID 37536630]; MOB4 (IntAct/BioGRID) [PMID 18782753]; MSTO1 (BioGRID) [PMID 35271311]; MYC (BIND/IntAct/BioGRID) [PMID 12808131, 17314511, 29467282, 36424410]; MYH7B (BioGRID) [PMID 33961781]; NAA40 (BioGRID) [PMID 33916271]; NAPA (IntAct) [PMID 28877994]; NAPG (IntAct) [PMID 28877994].
CCT8 interacts with NBEAL2 (IntAct) [PMID 29187380]; NCBP2 (IntAct) [PMID 32960270]; NDN (BioGRID) [PMID 32529326]; NEDD1 (IntAct/BioGRID) [PMID 23443559, 26496610]; NELFB (BioGRID) [PMID 20305087]; NGB (BioGRID) [PMID 31405213]; NIPSNAP1 (IntAct/BioGRID) [PMID 26496610]; NME1 (IntAct/BioGRID) [PMID 31980649]; NOS2 (BioGRID) [PMID 23438482]; NOTCH1 (IntAct/BioGRID) [PMID 23022380]; NR2C2 (BioGRID) [PMID 30463901]; NSMAF (IntAct/BioGRID) [PMID 26496610]; NTRK1 (BioGRID) [PMID 25921289]; NUDC (BioGRID) [PMID 35831314]; NUP43 (BioGRID) [PMID 24927568, 26912792]; NXF5 (BioGRID) [PMID 26186194]; OASL (IntAct/BioGRID) [PMID 30833792]; OBSL1 (BioGRID) [PMID 24711643]; OGT (BioGRID) [PMID 32994395]; ONECUT1 (BIND) [PMID 14988562]; OTUB1 (BioGRID) [PMID 35831314]; PABPC1 (BioGRID) [PMID 35831314]; PADI4 (IntAct/BioGRID) [PMID 24981860]; PAGE4 (BioGRID) [PMID 32698014]; PAK4 (IntAct) [PMID 29100370].
CCT8 interacts with PAN2 (BioGRID) [PMID 23398456]; PARK7 (IntAct/BioGRID) [PMID 29128334]; PCBP1 (BioGRID) [PMID 35102251]; PCDH7 (BioGRID) [PMID 36762613]; PCGF3 (IntAct/BioGRID) [PMID 27705803]; PCGF5 (IntAct/BioGRID) [PMID 27705803]; PCGF6 (IntAct/BioGRID) [PMID 27705803]; PDCD5 (BioGRID) [PMID 35271311]; PDCL (BioGRID) [PMID 35271311]; PDCL3 (BioGRID) [PMID 26344197, 33961781, 35271311]; PDHA1 (IntAct/BioGRID) [PMID 29128334]; PDK1 (IntAct/BioGRID) [PMID 32707033]; PDK3 (IntAct/BioGRID) [PMID 26496610, 32707033]; PDK4 (IntAct/BioGRID) [PMID 32707033]; PER2 (BioGRID) [PMID 35122331]; PEX14 (IntAct/BioGRID) [PMID 21525035]; PEX7 (IntAct/BioGRID) [PMID 28514442, 33961781]; PFDN1 (BioGRID) [PMID 35271311]; PFDN2 (BioGRID) [PMID 24981860, 35831314]; PFDN4 (BioGRID) [PMID 24981860]; PFDN5 (BioGRID) [PMID 22939629, 24981860]; PGAM4 (BioGRID) [PMID 33961781]; PHB1 (BioGRID) [PMID 27025967]; PHF1 (IntAct/BioGRID) [PMID 27705803]; PHGDH (IntAct) [PMID 28877994].
CCT8 interacts with PHLPP1 (BioGRID) [PMID 33397691]; PI4K2B (IntAct/BioGRID) [PMID 30833792]; PIH1D1 (BioGRID) [PMID 28515276]; PIK3R4 (IntAct/BioGRID) [PMID 32707033]; PINK1 (BioGRID) [PMID 31300519]; PKDCC (IntAct/BioGRID) [PMID 32707033]; PLEKHA4 (BioGRID) [PMID 31091453]; PLEKHA7 (IntAct) [PMID 28877994]; PLOD2 (BioGRID) [PMID 35831314]; PLS3 (BioGRID) [PMID 35831314]; PML (BioGRID) [PMID 34795231]; POC1A (IntAct/BioGRID) [PMID 26186194, 26638075, 28514442]; POLD1 (BioGRID) [PMID 27684187]; POLR2C (BioGRID) [PMID 34079125]; PPARG (BioGRID) [PMID 30699358]; PPM1M (BioGRID) [PMID 33961781]; PPP1CB (IntAct/BioGRID) [PMID 26496610, 35831314]; PPP1R15A (IntAct) [PMID 29109149]; PPP2CA (IntAct/BioGRID) [PMID 18782753, 19156129, 26496610, 35271311]; PPP2CB (IntAct/BioGRID) [PMID 18782753, 19156129, 26496610, 35271311]; PPP2R2A (BioGRID) [PMID 19156129]; PPP2R2B (IntAct/BioGRID) [PMID 19156129]; PPP2R2C (IntAct/BioGRID) [PMID 18782753, 19156129, 28330616]; PPP2R2D (IntAct/BioGRID) [PMID 19156129]; PPP4C (IntAct/BioGRID) [PMID 16085932, 18715871, 19156129, 26496610].
CCT8 interacts with PPP6C (BioGRID) [PMID 27684187]; PPT1 (BioGRID) [PMID 26217791]; PRC1 (BioGRID) [PMID 31586073]; PRDX2 (BioGRID) [PMID 33961781]; PRKACG (IntAct/BioGRID) [PMID 32707033]; PRKAG3 (IntAct/BioGRID) [PMID 32707033]; PRKAR1A (BioGRID) [PMID 35831314]; PRKDC (IntAct) [PMID 19047373]; PRKN (IntAct/BioGRID) [PMID 25959826, 35256949, 35509820]; PRMT1 (BioGRID) [PMID 34728620]; PRNP (IntAct/BioGRID) [PMID 29791485]; PRPF19 (BioGRID) [PMID 35831314]; PRPF4 (IntAct/BioGRID) [PMID 26496610]; PRPF8 (BioGRID) [PMID 28515276]; PSMA3 (BioGRID) [PMID 22079093]; PSMA4 (BioGRID) [PMID 35831314]; PSMA6 (BioGRID) [PMID 22939629]; PSMB6 (BioGRID) [PMID 35831314]; PSMC2 (BioGRID) [PMID 22939629, 26344197]; PSMD10 (BioGRID) [PMID 35831314]; PSMD13 (BioGRID) [PMID 35831314]; PSMD14 (BioGRID) [PMID 30745168, 35530310]; PSMD6 (BioGRID) [PMID 35831314]; PSME1 (BioGRID) [PMID 35831314]; PTEN (BioGRID) [PMID 31685992].
CCT8 interacts with PTK6 (IntAct/BioGRID) [PMID 25852190, 31980649]; PTPA (IntAct/BioGRID) [PMID 19156129]; PTPN1 (BioGRID) [PMID 35831314]; PTPN11 (BioGRID) [PMID 28675297]; PTPRR (IntAct/BioGRID) [PMID 31980649]; QARS1 (BioGRID) [PMID 35831314]; RAD21 (BioGRID) [PMID 22145905]; RAD50 (BioGRID) [PMID 35831314]; RAF1 (IntAct/BioGRID) [PMID 25852190, 31980649, 36244648, 37045861]; RAP2C (BioGRID) [PMID 33961781]; RARS1 (BioGRID) [PMID 35831314]; RBM39 (BioGRID) [PMID 28302793]; RBX1 (BioGRID) [PMID 35831314]; RC3H2 (BioGRID) [PMID 30209976]; RCOR1 (BioGRID) [PMID 34709266]; RDX (BioGRID) [PMID 35831314]; RECQL4 (BioGRID) [PMID 29229926]; RELA (IntAct) [PMID 14743216]; RFWD3 (IntAct/BioGRID) [PMID 26496610]; RICTOR (BioGRID) [PMID 35973513]; RIGI (BioGRID) [PMID 32513696]; RIN3 (IntAct/BioGRID) [PMID 32552912]; RIOK1 (BioGRID) [PMID 21081503]; RIPK4 (IntAct/BioGRID) [PMID 26972000]; RNF123 (BioGRID) [PMID 29676528].
CCT8 interacts with RNF31 (BioGRID) [PMID 27545878]; RPN1 (IntAct/BioGRID) [PMID 26344197, 28877994]; RPRD1B (IntAct) [PMID 28877994]; RPS6KB2 (BioGRID) [PMID 25324306]; RPSA (IntAct) [PMID 28877994]; RPTOR (BioGRID) [PMID 25940091]; RRBP1 (IntAct) [PMID 28877994]; RRM1 (BioGRID) [PMID 35831314]; RSPRY1 (IntAct) [PMID 28877994]; RUFY1 (BioGRID) [PMID 22939629, 36282215]; S100A2 (BioGRID) [PMID 35831314]; SAFB (IntAct) [PMID 28877994]; SAR1B (BioGRID) [PMID 35844135]; SARS2 (BioGRID) [PMID 35831314]; SCEL (IntAct/BioGRID) [PMID 30021884]; SDC4 (IntAct) [PMID 28877994]; SDHA (IntAct/BioGRID) [PMID 29128334]; SEC13 (IntAct) [PMID 28877994]; SEC23A (IntAct) [PMID 28877994]; SEC23B (IntAct) [PMID 28877994]; SEC24C (IntAct) [PMID 28877994]; SEC31B (BioGRID) [PMID 33961781]; SEC62 (BioGRID) [PMID 32788342]; SEH1L (IntAct) [PMID 28877994]; SEMA7A (IntAct) [PMID 28877994].
CCT8 interacts with SENP2 (BioGRID) [PMID 29969578]; SEPHS1 (IntAct) [PMID 28877994]; SEPTIN2 (IntAct) [PMID 28877994]; SEPTIN7 (IntAct) [PMID 28877994]; SERPINH1 (IntAct) [PMID 28877994]; SET (IntAct) [PMID 28877994]; SETD1A (IntAct) [PMID 28877994]; SF1 (IntAct) [PMID 28877994]; SFPQ (IntAct) [PMID 28877994]; SGF29 (IntAct) [PMID 28877994]; SGK2 (IntAct/BioGRID) [PMID 25852190]; SGTA (IntAct) [PMID 28877994]; SH3GL1 (IntAct) [PMID 28877994]; SH3KBP1 (IntAct) [PMID 28877994]; SHKBP1 (IntAct) [PMID 28877994]; SIK3 (IntAct/BioGRID) [PMID 32707033]; SIPA1L3 (IntAct) [PMID 28877994]; SIRT6 (BioGRID) [PMID 24169447]; SKIC8 (BioGRID) [PMID 33961781, 37689310]; SLBP (IntAct) [PMID 28877994]; SLC25A1 (BioGRID) [PMID 27684187]; SLFN11 (BioGRID) [PMID 33863777]; SMN1 (IntAct) [PMID 28877994]; SMN2 (IntAct) [PMID 28877994]; SMTN (IntAct) [PMID 28877994].
CCT8 interacts with SMURF1 (BioGRID) [PMID 23184937]; SNAI1 (BioGRID) [PMID 29331416]; SNRNP40 (BioGRID) [PMID 37689310]; SNRNP70 (IntAct) [PMID 28877994]; SNW1 (IntAct/BioGRID) [PMID 20467437, 28877994]; SNX12 (IntAct) [PMID 32814053]; SNX9 (IntAct) [PMID 28877994]; SOCS1 (IntAct/BioGRID) [PMID 31980649]; SOD1 (IntAct/BioGRID) [PMID 29128334]; SORBS1 (IntAct) [PMID 28877994]; SORBS2 (IntAct) [PMID 28877994]; SOX2 (BioGRID) [PMID 34732716]; SPINT1 (IntAct) [PMID 28877994]; SPRTN (BioGRID) [PMID 33567341]; SPTAN1 (IntAct) [PMID 28877994]; SPTBN1 (IntAct) [PMID 28877994]; SQSTM1 (IntAct) [PMID 28877994]; SRC (IntAct) [PMID 28877994]; SRRM2 (IntAct) [PMID 28877994]; SRRT (IntAct) [PMID 28877994]; SRSF3 (BioGRID) [PMID 35831314]; SSB (BioGRID) [PMID 35831314]; SSR1 (IntAct) [PMID 28877994]; STAU1 (BioGRID) [PMID 30948266, 36232890]; STIP1 (BioGRID) [PMID 33239621].
CCT8 interacts with STK24 (IntAct/BioGRID) [PMID 18782753]; STK32A (IntAct/BioGRID) [PMID 32707033]; STK4 (IntAct) [PMID 23386615]; STOM (BioGRID) [PMID 26344197]; STOML2 (IntAct) [PMID 28877994]; STON2 (IntAct) [PMID 28877994]; STRADB (IntAct/BioGRID) [PMID 32707033]; STRN (IntAct/BioGRID) [PMID 18782753, 24366813, 26496610]; STRN3 (IntAct/BioGRID) [PMID 18782753, 24366813, 26496610]; STRN4 (IntAct) [PMID 18782753]; SUV39H1 (IntAct/BioGRID) [PMID 27705803]; SUV39H2 (IntAct/BioGRID) [PMID 27705803]; SWSAP1 (IntAct) [PMID 31665741]; TAF1 (BIND) [PMID 12808131]; TAX1BP1 (BioGRID) [PMID 33545068]; TBK1 (IntAct) [PMID 14743216]; TCP1 (IntAct/DIP/BioGRID) [PMID 16085932, 19047373, 20080638, 22939629, 26344197, 30021884 and 2 more]; TEX101 (IntAct/BioGRID) [PMID 30097533]; TFCP2 (BioGRID) [PMID 31501420]; TFDP1 (IntAct/BioGRID) [PMID 27705803]; TGFB1 (BioGRID) [PMID 27684187]; TGOLN2 (BioGRID) [PMID 35696571]; TIPARP (BioGRID) [PMID 35439318]; TLE2 (IntAct/BioGRID) [PMID 24981860, 33961781]; TMEM41B (BioGRID) [PMID 30352685].
CCT8 interacts with TMPO (BioGRID) [PMID 28902428]; TNIP2 (BioGRID) [PMID 27609421]; TNK2 (IntAct/BioGRID) [PMID 31980649]; TP53 (IntAct/BioGRID) [PMID 22653443, 23443559, 25144556]; TP63 (IntAct/BioGRID) [PMID 20085233]; TRAF3IP3 (IntAct/BioGRID) [PMID 18782753]; TRIB3 (IntAct/BioGRID) [PMID 32707033]; TRIM28 (BioGRID) [PMID 22939629, 29955894, 35831314]; TRIM67 (BioGRID) [PMID 36215168]; TRIM68 (BioGRID) [PMID 33961781]; TSR1 (BioGRID) [PMID 35271311]; TSSK3 (IntAct/BioGRID) [PMID 32707033]; TSSK6 (IntAct/BioGRID) [PMID 25852190, 32707033]; TUBA1A (IntAct/BioGRID) [PMID 27291054, 29568061, 34079125]; TUBA1B (IntAct/BioGRID) [PMID 32814053, 35271311]; TUBA1C (IntAct/BioGRID) [PMID 26496610]; TUBA4A (BioGRID) [PMID 34079125]; TUBB (BioGRID) [PMID 26344197, 34079125]; TUBB3 (IntAct/BioGRID) [PMID 27291054, 33961781]; TUBB4B (BioGRID) [PMID 35271311]; TUBG1 (IntAct/BioGRID) [PMID 23443559, 26496610, 29568061]; TUBG2 (BioGRID) [PMID 33961781]; TYK2 (IntAct/BioGRID) [PMID 25852190]; U2AF2 (BioGRID) [PMID 26641092]; UBA5 (BioGRID) [PMID 22939629].
CCT8 interacts with UBASH3B (BioGRID) [PMID 19380743]; UBC (BioGRID) [PMID 17550899]; UBE2M (BioGRID) [PMID 28581483]; UBQLN2 (BioGRID) [PMID 30442662]; UBXN6 (BioGRID) [PMID 22337587]; UFL1 (BioGRID) [PMID 32807901]; ULK3 (IntAct/BioGRID) [PMID 32707033]; UNK (BioGRID) [PMID 25737280]; UQCRC2 (BioGRID) [PMID 26344197]; USP11 (BioGRID) [PMID 33567341]; USP14 (BioGRID) [PMID 30425250]; VBP1 (BioGRID) [PMID 24981860]; VCAM1 (IntAct/BioGRID) [PMID 19738201, 22623428]; VCP (BioGRID) [PMID 23383273, 35562734]; VDAC1 (IntAct/BioGRID) [PMID 29128334]; VHL (BioGRID) [PMID 21942715, 33137104]; VIRMA (BioGRID) [PMID 29507755]; WARS1 (BioGRID) [PMID 35831314]; WDR48 (IntAct/BioGRID) [PMID 24981860]; WDR5 (IntAct/BioGRID) [PMID 27705803, 33022573]; WDR55 (BioGRID) [PMID 35271311]; WDR76 (BioGRID) [PMID 25817432]; WDR77 (BioGRID) [PMID 33961781]; WDR83 (BioGRID) [PMID 26186194, 33961781]; WDR86 (BioGRID) [PMID 33961781].
CCT8 interacts with WRAP53 (IntAct/BioGRID) [PMID 25467444, 26496610]; XRCC3 (IntAct/BioGRID) [PMID 26496610]; XRCC6 (BioGRID) [PMID 30585729]; YAP1 (BioGRID) [PMID 31501420]; YWHAZ (IntAct) [PMID 15161933]; ZBTB18 (IntAct/BioGRID) [PMID 35800763, 36414381]; ZBTB2 (BioGRID) [PMID 33301849]; ZC3H18 (BioGRID) [PMID 29298432]; ZNF598 (BioGRID) [PMID 28685749]; ZRANB1 (BioGRID) [PMID 35944360]; ZSWIM7 (IntAct) [PMID 31665741].
CCT8 is in a complex with BBS10 (CORUM) [PMID 20080638]; BBS12 (CORUM) [PMID 20080638]; BBS7 (CORUM) [PMID 20080638]; CCT2 (IntAct/CORUM) [PMID 9250675, 14681455, 20080638, 22133715, 25936650]; CCT3 (IntAct/CORUM) [PMID 9250675, 14681455, 20080638, 22133715, 25936650]; CCT4 (IntAct/CORUM) [PMID 9250675, 14681455, 20080638, 22133715, 25936650]; CCT5 (IntAct/CORUM) [PMID 9250675, 14681455, 20080638, 22133715, 25936650]; CCT6A (IntAct/CORUM) [PMID 9250675, 14681455, 22133715, 25936650]; CCT7 (IntAct/CORUM) [PMID 9250675, 14681455, 22133715, 25936650]; MKKS (CORUM) [PMID 20080638]; TCP1 (IntAct/CORUM) [PMID 9250675, 14681455, 20080638, 22133715, 25936650].